Disease: spondylometaphyseal dysplasia with corneal dystrophy
Species: Homo sapiens
Database: Rat Genome Database disease ontology annotations
Description: A spondylometaphyseal dysplasia characterized by spondylometaphyseal dysplasia and corneal dystrophy that has material basis in homozygous or compound heterozygous mutation in the PLCB3 gene on chromosome 11q13.1.
Identifier: DOID:0112303
Synonyms: PLCB3-RELATED CONDITION; SMDCD
Parent terms: is a autosomal recessive disease; is a spondylometaphyseal dysplasia; is a corneal dystrophy
Evidence codes: IAGP association of genotype and phenotype

Genes annotated directly (1):
- PLCB3 (phospholipase C beta 3): IAGP from OMIM; IAGP from ClinVar PMID:25741868
